Factor: ZNF76 (zinc finger protein 76) (part 2 of 3)
Species: Homo sapiens
Database: GTRD 20.06
Method: at least one ChIP-seq meta-cluster of the factor in the promoter, -1000 to +100 bp from the transcription start site

Bound genes, continued:
ENSG00000267422, ENSG00000267475, ENSG00000267506, ENSG00000267552, ENSG00000267676, ENSG00000267699, ENSG00000267740, ENSG00000267751, ENSG00000267778, ENSG00000268061, ENSG00000268107, ENSG00000268133, ENSG00000268163, ENSG00000268266, ENSG00000268364, ENSG00000268744, ENSG00000268750, ENSG00000268858, ENSG00000268870, ENSG00000269026, ENSG00000269054, ENSG00000269307, ENSG00000269388, ENSG00000269476, ENSG00000269514,
ENSG00000269533, ENSG00000269590, ENSG00000269749, ENSG00000269859, ENSG00000269921, ENSG00000269961, ENSG00000270024, ENSG00000270316, ENSG00000270344, ENSG00000270504, ENSG00000270761, ENSG00000270876, ENSG00000271040, ENSG00000271099, ENSG00000271119, ENSG00000271335, ENSG00000271538, ENSG00000271576, ENSG00000271741, ENSG00000271849, ENSG00000271855, ENSG00000271888, ENSG00000272146, ENSG00000272192, ENSG00000272195,
ENSG00000272269, ENSG00000272273, ENSG00000272297, ENSG00000272459, ENSG00000272502, ENSG00000272556, ENSG00000272562, ENSG00000272617, ENSG00000272645, ENSG00000272662, ENSG00000272677, ENSG00000272741, ENSG00000272752, ENSG00000272762, ENSG00000272822, ENSG00000272853, ENSG00000272869, ENSG00000272931, ENSG00000272994, ENSG00000273015, ENSG00000273154, ENSG00000273155, ENSG00000273269, ENSG00000273299, ENSG00000273537,
ENSG00000273571, ENSG00000273596, ENSG00000273734, ENSG00000274322, ENSG00000274430, ENSG00000274760, ENSG00000275038, ENSG00000275198, ENSG00000275613, ENSG00000275645, ENSG00000276019, ENSG00000276089, ENSG00000276609, ENSG00000276784, ENSG00000276805, ENSG00000276991, ENSG00000277108, ENSG00000277142, ENSG00000277444, ENSG00000277602, ENSG00000277830, ENSG00000277957, ENSG00000277986, ENSG00000278013, ENSG00000278050,
ENSG00000278144, ENSG00000278773, ENSG00000278966, ENSG00000279048, ENSG00000279075, ENSG00000279086, ENSG00000279114, ENSG00000279140, ENSG00000279257, ENSG00000279306, ENSG00000279329, ENSG00000279407, ENSG00000279422, ENSG00000279491, ENSG00000279539, ENSG00000279692, ENSG00000279840, ENSG00000279865, ENSG00000279879, ENSG00000279901, ENSG00000279988, ENSG00000280046, ENSG00000280161, ENSG00000280187, ENSG00000280211,
ENSG00000280233, ENSG00000280247, ENSG00000280277, ENSG00000280351, ENSG00000280367, ENSG00000280426, ENSG00000280440, ENSG00000280734, ENSG00000280987, ENSG00000281010, ENSG00000281501, ENSG00000282501, ENSG00000282527, ENSG00000282827, ENSG00000282836, ENSG00000283189, ENSG00000283352, ENSG00000283515, ENSG00000283549, ENSG00000283563, ENTPD1-AS1, ENTPD2, ENTPD3-AS1, ENTPD6, ENTR1,
ENTREP1, ENTREP3, ENY2, EOGT, EOLA1, EOLA1-DT, EOLA2, EOLA2-DT, EP300, EP300-AS1, EPC1, EPC1-AS1, EPC2, EPCIP-AS1, EPDR1, EPHB4, ERAL1, ERBB2, ERBIN, ERC1, ERC2, ERCC1, ERCC5, ERCC8, ERGIC1,
ERH, ERI2, ERI3, ERLEC1, ERO1B, ERP44, ERRFI1, ERVK3-1, ESCO2, ESD, ESF1, ESPL1, ESPN, ESRRB, ESS2, ESYT1, ETFB, ETFBKMT, ETFDH, ETNK1, ETNK1-DT, ETNK2, ETNPPL, ETS2, ETV2,
ETV3, ETV4, EVA1C, EVC, EVI5, EVL, EWSR1, EXD2, EXD3, EXO1, EXO5, EXOC2, EXOC4, EXOC5, EXOC6B, EXOC7, EXOSC1, EXOSC2, EXOSC3, EXOSC4, EXOSC6, EXOSC8, EXOSC9, EXTL2, EXTL3,
EXTL3-AS1, EYA1, EZH2, EZR, F11R, FAAH, FAAH2, FAAP24, FADS1, FADS2, FAHD1, FAM107B, FAM110A, FAM114A2, FAM117A, FAM131A, FAM133A, FAM133B, FAM135A, FAM13B, FAM149B1, FAM156A, FAM162A, FAM168A, FAM174C,
FAM184A, FAM185A, FAM193A, FAM193B, FAM20B, FAM216A, FAM218A, FAM219B, FAM21EP, FAM222A, FAM222B, FAM227B, FAM234A, FAM234B, FAM24B, FAM3C, FAM76A, FAM86JP, FAM89A, FAM8A1, FAN1, FANCA, FANCB, FANCD2, FANCG,
FANCI, FARS2, FARSA, FASTK, FASTKD1, FASTKD2, FASTKD3, FASTKD5, FAT1, FAU, FBF1, FBH1, FBLL1, FBN2, FBXL12, FBXL15, FBXL19, FBXL19-AS1, FBXL5, FBXL9P, FBXO10, FBXO15, FBXO24, FBXO28, FBXO31,
FBXO33, FBXO36, FBXO45, FBXO46, FBXO48, FBXO8, FBXO9, FBXW11, FBXW2, FBXW7, FBXW8, FBXW9, FCSK, FDPS, FDXR, FEM1A, FEM1B, FEN1, FERRY3, FFAR4, FGD5-AS1, FGD6, FGF11, FGF13, FGF13-AS1,
FGF9, FGFR1, FGFR1OP2, FGFR4, FH, FHIT, FHL1, FHL3, FHOD1, FIG4, FIGN, FIRRE, FIRRM, FIS1, FIZ1, FKBP14, FKBP15, FKBP1A, FKBP4, FKBP8, FKRP, FLAD1, FLCN, FLJ30679, FLJ33534,
FLNC-AS1, FLOT1, FLOT2, FLVCR1, FLVCR1-DT, FMC1, FMC1-LUC7L2, FNBP1, FNBP1L, FNDC3B, FNTA, FNTB, FO704657.1, FOCAD-AS1, FOXA1, FOXA3, FOXB2, FOXJ2, FOXJ3, FOXN2, FOXO3, FOXO4, FOXP2, FOXP4, FOXP4-AS1,
FOXRED1, FOXRED2, FPGS, FRA10AC1, FRAT1, FRG1, FRG1-DT, FRMD3, FRMD4A, FSD1, FTCDNL1, FTO, FTSJ1, FUBP1, FUBP3, FUNDC1, FURIN, FUZ, FXR1, FXYD2, FXYD5, FXYD6, FXYD6-FXYD2, FYCO1, FYN,
FYRD1, FYTTD1, FZR1, G2E3, G6PC3, GAB1, GABARAP, GABPA, GABPB1, GADD45B, GALC, GALK2, GALM, GALNT4, GALNTL5, GALT, GAMT, GANC, GAPDH, GAPVD1, GARIN5A, GARNL3, GART, GAS1, GAS7,
GASK1A, GATA6, GATAD2A, GATAD2B, GATB, GATC, GATM, GBA1, GBA1LP, GBF1, GCAT, GCC2, GCFC2, GCLC, GDAP1, GDE1, GDF9, GDI2, GEMIN4, GEMIN5, GEMIN6, GEMIN7, GEMIN8, GET4, GFER,
GFI1B, GFM1, GFM2, GFRA2, GFUS, GFY, GGA1, GGH, GGNBP2, GGPS1, GHET1, GHITM, GHR, GID4, GIHCG, GIN1, GINS1, GIPC2, GIPR, GIT2, GJA3, GK5, GLA, GLIDR, GLO1,
GLOD4, GLRX3, GLRX5, GLS2, GLT8D1, GLT8D2, GLUD1P2, GLUD1P3, GLYATL1, GLYCTK, GLYR1, GM2A, GMCL1, GMEB2, GMFB, GMNN, GMPPA, GMPR2, GNA11, GNAI2, GNAL, GNAO1, GNAO1-DT, GNB1L, GNB2,
GNE, GNL1, GNL2, GNPTG, GOLGA2, GOLGA3, GOLGA8B, GOLGB1, GOLIM4, GOLPH3L, GON4L, GOPC, GORASP2, GOSR1, GOT1, GOT1-DT, GPAA1, GPAM, GPANK1, GPATCH3, GPATCH4, GPATCH8, GPBP1L1, GPD1L, GPD2,
GPHRA, GPKOW, GPN1, GPN3, GPR108, GPR137, GPR137C, GPR161, GPR3, GPR39, GPRASP2, GPS1, GPS2, GPSM3, GPT2, GRAMD1A, GRB2, GREB1L, GRIK3, GRK3, GRK3-AS1, GRK4, GRK5, GRK6, GRM2,
GRM8, GRWD1, GSDME, GSK3A, GSK3B, GSK3B-DT, GSKIP, GSPT1, GSTA4, GSTCD, GSTO1, GSTZ1, GTF2A1, GTF2A1-AS1, GTF2B, GTF2E1, GTF2E2, GTF2F1, GTF2H1, GTF2H3, GTF2H4, GTF2I, GTF2IP12, GTF2IP4, GTF2IRD1,
GTF3C2, GTF3C2-AS2, GTF3C3, GTF3C5, GTF3C6, GTPBP2, GTPBP3, GTPBP8, GTSE1, GTSE1-DT, GUCD1, GUK1, GUSB, GUSBP1, GUSBP11, GVQW3, GYS1, H1-9P, H2AC20, H2BC18, H2BC6, H3-3A, H3-3B, H4C2, HACD2,
HACD3, HACE1, HACL1, HAGH, HAP1, HAPLN1, HAPSTR2, HARS1, HARS2, HAUS1, HAUS3, HAUS5, HAUS5-DT, HAUS6, HBP1, HBS1L, HCFC1, HCFC1R1, HCFC2, HCG27, HCP5, HDAC1, HDAC2, HDAC4, HDAC4-AS1,
HDAC6, HDAC7, HDAC8, HDGF, HDGFL2, HDHD5, HDHD5-AS1, HDLBP, HEATR1, HECA, HECTD4, HELLS, HELZ, HEMK1, HEMK2, HERC3, HERPUD2, HERPUD2-AS1, HES4, HES7, HEXA, HEXA-AS1, HEXIM1, HEXIM2, HGH1,
HIC1, HIF1AN, HIGD2A, HIKESHI, HINT2, HINT3, HIPK1, HIPK1-AS1, HIPK3, HIRA, HIRIP3, HJV, HLA-DQA1, HLA-DQB1, HLA-E, HLA-F, HM13, HMBOX1, HMCES, HMG20A, HMG20B, HMGA2, HMGB1, HMGCL, HMGCR,
HMGN1, HMGN2, HMGXB3, HMMR, HMOX2, HNRNPD, HNRNPF, HNRNPH1, HNRNPH2, HNRNPL, HNRNPR, HOGA1, HOMER1, HOMER2, HOOK1, HOOK2, HOXA-AS3, HOXA1, HOXA10-AS, HOXA13, HOXA6, HOXB-AS1, HOXB-AS3, HOXB13, HOXB5,
HOXB6, HOXB7, HOXB9, HOXC-AS2, HOXC13, HOXC5, HPCAL1, HPS4, HPS5, HS3ST3B1, HSBP1, HSCB, HSD11B1L, HSD17B14, HSD17B4, HSD17B6, HSF2BP, HSP90AA1, HSP90B1, HSPA13, HSPA14, HSPA1B, HSPA9, HSPB6, HSPB9,
HSPBAP1, HSPD1, HSPE1, HSPE1-MOB4, HSPH1, HTD2, HTRA2, HTT, HTT-AS, HUS1, HYAL2, HYCC2, HYPK, IAH1, IARS1, IBA57, IBA57-DT, ICA1L, ICAM4-AS1, ICAM5, ICE1, ICE2, ICMT, ICMT-DT, ID1,
ID2, ID2-AS1, IDH3B, IFI27L2, IFI6, IFNAR2, IFRD1, IFRD2, IFT20, IFT22, IFT25, IFT52, IFT54, IFT56, IFT70A, IFT70B, IFT80, IFT88, IFTAP, IGBP1, IGF2BP1, IGF2BP2, IGF2BP3, IGF2R, IGFBP6,
IGFL4, IGHMBP2, IGSF9, IK, IKBIP, IKBKB, IKBKB-DT, IKBKE, IKZF4, IL17RC, IL23A, IL4I1, IL5, ILDR2, ILF3, ILF3-DT, IMMP1L, IMMT, IMP4, IMPA1, INCENP, ING1, ING2, ING3, ING4,
ING5, INIP, INKA2, INKA2-AS1, INO80, INO80B, INO80B-WBP1, INO80C, INO80E, INPP5B, INPP5K, INSIG2, INSYN1, INTS10, INTS12, INTS13, INTS14, INTS2, INTS4, INTS5, INTS6, INTS6-AS1, INTS8, INTS9, INTU,
INVS, IP6K1, IP6K2, IPO11, IPO13, IPO4, IPO7, IPO8, IPPK, IQCE, IQCH, IQCK, IQCN, IQGAP2, IQGAP2-AS1, IQGAP3, IRAG1-AS1, IRAK1BP1, IRF2BP1, IRF3, IRF6, IRF9, IRGQ, ISCA1, ISCA2,
ISCU, ISG15, ISG20L2, ISL2, ISLR2, IST1, ISY1, ISY1-RAB43, ISYNA1, ITCH, ITFG2-AS1, ITGA7, ITGAE, ITGB1, ITGB1-DT, ITGB1BP1, ITGB3BP, ITPA, ITPKA, ITPR1, ITPR1-DT, ITSN1, IWS1, IZUMO1, IZUMO4,
JADE3, JAK2, JARID2, JKAMP, JMJD1C, JMJD4, JMJD6, JMJD8, JMY, JOSD1, JOSD2, JPX, JRK, JSRP1, JTB, JTB-DT, JUN, JUNB, JUND, KANSL1, KANSL2, KANSL3, KASH5, KAT2A, KAT5,
KAT6A, KAT6B, KAT7, KATNAL1, KATNB1, KATNBL1, KAZALD1, KAZALD1-DT, KBTBD11-OT1, KBTBD2, KBTBD4, KBTBD6, KBTBD6-DT, KBTBD7, KBTBD8, KCMF1, KCNA1, KCNA2, KCNA6-AS1, KCNB1, KCNC3, KCND3, KCNH8, KCNIP2-AS1, KCNJ4,
KCNK1, KCNK5, KCNN3, KCP, KCTD10, KCTD15, KCTD17, KCTD18, KCTD2, KCTD20, KCTD21, KCTD21-AS1, KCTD5, KCTD9, KDELR2, KDM1A, KDM2A, KDM2B, KDM3A, KDM4A, KDM4D, KDM5A, KDM5C, KDM6B, KDSR,
KDSR-DT, KHDC4, KHDRBS3, KHSRP, KIAA0319L, KIAA0586, KIAA0753, KIAA0825, KIAA1143, KIAA1191, KIAA1328, KIAA1586, KIF11, KIF14, KIF15, KIF20A, KIF20B, KIF23, KIF23-AS1, KIF26A, KIF2A, KIF2C, KIF3C, KIF5C, KIF6,
KIN, KITLG, KIZ, KLC1, KLC2, KLF4, KLF5, KLHDC10, KLHDC3, KLHDC8B, KLHDC9, KLHL11, KLHL12, KLHL20, KLHL21, KLHL24, KLHL25, KLHL28, KLHL9, KLK10, KLRG1, KMT2A, KMT2B, KMT2D, KMT2E,
KMT5A, KMT5C, KNL1, KNOP1, KNSTRN, KNTC1, KPNA1, KPNA2, KPNA3, KPNA5, KPNB1, KPNB1-DT, KPTN, KRABD3, KRABD4, KRAS, KRR1, KRT18, KRT8, KRTCAP2, KSR1, KYAT1, L3HYPDH, L3MBTL1, L3MBTL2,
LACC1, LAMB2, LAMC1, LAMP1, LAMTOR2, LARGE1, LARGE1-AS1, LARP1, LARP4, LARS1, LARS2, LAS1L, LASP1, LATS1, LAYN, LBR, LBX1-AS1, LCA5L, LCDR, LCMT1, LCMT1-AS1, LCORL, LCP1, LDAH, LDHB,
LDLRAP1, LEF1-AS1, LEMD2, LEO1, LETM1, LGALS1, LGALS3BP, LGMN, LGR5, LHFPL5, LHFPL6, LHPP, LHX2, LHX9, LIF-AS2, LIG1, LIG4, LIMD1, LIN28B-AS1, LIN37, LIN52, LIN54, LIN7B, LIN9, LINC00240,
LINC00355, LINC00466, LINC00467, LINC00533, LINC00629, LINC00652, LINC00662, LINC00665, LINC00667, LINC00680, LINC00863, LINC00869, LINC00886, LINC01003, LINC01011, LINC01089, LINC01144, LINC01152, LINC01260, LINC01275, LINC01336, LINC01409, LINC01431, LINC01535, LINC01547,
LINC01567, LINC01569, LINC01623, LINC01664, LINC01730, LINC01750, LINC01775, LINC01778, LINC01816, LINC02043, LINC02076, LINC02166, LINC02226, LINC02288, LINC02356, LINC02614, LINC02709, LINC02774, LINC02777, LINC02848, LINC02983, LINC02987, LINC03009, LINC03057, LINC03126,
LINC03146, LINC03235, LINS1, LIPT1, LIX1L-AS1, LLGL1, LLGL2, LLPH, LLPH-DT, LMAN1, LMAN2, LMAN2L, LMBRD2, LMF1, LMF2, LMNA, LMNB1, LMNB1-DT, LMNB2, LMTK2, LMTK3, LMX1B-DT, LNCOC1, LNP1, LNPEP,
LNPK, LOC100130612, LOC100505942, LOC100507250, LOC101926907, LOC101927344, LOC101927608, LOC101928053, LOC101928401, LOC101929566, LOC101929609, LOC105369167, LOC105369885, LOC105370103, LOC105372295, LOC105372480, LOC105376805, LOC105376892, LOC122526780, LOC124901355, LOC124901405, LOC124902280, LOC124902453, LOC124902769, LOC124902860,
LOC124903629, LOC124903670, LOC124904154, LOC124904613, LOC124904642, LOC124904695, LOC124904890, LOC124904917, LOC124905013, LOC124905134, LOC127814295, LOC730098, LONP2, LONRF1, LOXL1, LOXL1-AS1, LOXL2, LPCAT4, LPGAT1, LPGAT1-AS1, LPP, LPXN, LRBA, LRCH3, LRCH4,
LRGUK, LRIG3, LRIG3-DT, LRP10, LRP2BP, LRP3, LRP6, LRPAP1, LRPPRC, LRR1, LRRC14, LRRC27, LRRC37A11P, LRRC37B, LRRC40, LRRC42, LRRC45, LRRC46, LRRC47, LRRC49, LRRC51, LRRC59, LRRC63, LRRC71, LRRC8A,
LRRC8D, LRRC8E, LRRC9, LRSAM1, LRWD1, LSG1, LSM10, LSM11, LSM14A, LSM2, LSM3, LSM4, LSM5, LSM7, LSM8, LSR, LTA4H, LTAP1, LTBP4, LTN1, LTO1, LUC7L, LUC7L3, LUZP1, LY6G5C,
LYPD5, LYPLA2, LYRM1, LYRM2, LYRM4, LYRM7, LYSMD1, LYST, LZIC, LZTR1, M6PR, MACF1, MACROD1, MACROH2A1, MAD2L1BP, MADCAM1, MAEA, MAF1, MAFTRR, MAGEF1, MAGI2, MAGI2-AS3, MAGOH, MAGOH-DT, MAGOHB,
MAIP1, MALSU1, MAML3, MAMSTR, MAN2A1, MAN2B1, MAN2B2, MAN2C1, MANBAL, MANEAL, MANSC1, MAP1LC3B, MAP1S, MAP2K2, MAP2K5, MAP2K5-DT, MAP2K6, MAP3K10, MAP3K12, MAP3K20, MAP3K21, MAP3K4, MAP3K6, MAP3K8, MAP4,
MAP7D1, MAP9, MAPDA, MAPK1, MAPK7, MAPK8IP3, MAPK9, MAPK9-DT, MAPKAPK3, MAPKAPK5, MAPKAPK5-AS1, MAPT-IT1, MARCHF3, MARCHF5, MARCHF7, MARCHF8, MARF1, MARK4, MARS1, MARVELD1, MAST4, MASTL, MAT2A, MATCAP1, MATCAP2,
MATR3, MAU2, MAVS, MAX, MAZ, MBD3, MBD5, MBD6, MBNL1, MBOAT7, MBTD1, MBTPS2, MC1R, MCAM, MCAT, MCEE, MCF2L, MCF2L2P1, MCM10, MCM2, MCM3, MCM3AP, MCM4, MCM8-AS1, MCMBP,
MCOLN1, MCOLN3, MCRIP2, MCTP2, MCTS1, MDC1, MDFIC, MDH1, MDM2, MDM4, MDN1, MEA1, MED11, MED13L, MED15, MED16, MED17, MED18, MED22, MED23, MED24, MED25, MED26, MED27, MED29,
MED30, MED31, MED4, MEF2A, MEF2D, MEIS1, MEN1, MEPCE, MESD, METAP2, METTL1, METTL15, METTL16, METTL17, METTL18, METTL23, METTL25, METTL25B, METTL26, METTL2A, METTL2B, METTL3, METTL8, MEX3A, MFAP1,
MFAP3, MFF, MFF-DT, MFN2, MFSD11, MFSD12, MGA, MGAT1, MGAT2, MGC16275, MGME1, MGRN1, MGST2, MHENCR, MIA3, MIB2, MICA, MICAL1, MICALL1, MICB, MICOS10-DT, MICOS13, MICU1, MICU2, MID2,
MIDN, MIEF1, MIGA1, MIMS1, MINCR, MINDY1, MIPEP, MIR1302-3, MIR22HG, MIR3188, MIR320A, MIR3613, MIR3621, MIR3665, MIR425, MIR4258, MIR4453HG, MIR4500HG, MIR4515, MIR4519, MIR4638, MIR4674, MIR4710, MIR4727, MIR4733,
MIR4733HG, MIR4734, MIR5087, MIR5091, MIR5188, MIR548AL, MIR548AW, MIR5588, MIR6080, MIR638, MIR6737, MIR6790, MIR6815, MIR6853, MIR6892, MIR7-3, MIR7-3HG, MIR762, MIR762HG, MIR9-3HG, MIR933, MIS12, MIS18A, MISFA, MITD1,
MITF, MIX23, MKKS, MKRN2, MKX, MLEC, MLF1, MLF1-DT, MLF2, MLLT10, MLST8, MMAB, MMACHC, MME, MMP24OS, MNAT1, MNT, MOB3A, MOB4, MOCS1, MOK, MON1A, MON2, MORC3, MORC4,
MORF4L1, MORF4L2, MORN4, MOSPD1, MOSPD2, MPC2, MPDU1-AS1, MPHOSPH10, MPHOSPH8, MPI, MPLKIP, MPP2, MPPE1, MPRIP, MPV17, MPZL3, MRM1, MRM3, MROH8, MRPL10, MRPL11, MRPL12, MRPL13, MRPL17, MRPL18,
MRPL19, MRPL20, MRPL20-AS1, MRPL21, MRPL24, MRPL3, MRPL30, MRPL32, MRPL33, MRPL34, MRPL35, MRPL37, MRPL39, MRPL4, MRPL40, MRPL42, MRPL44, MRPL46, MRPL47, MRPL49, MRPL50, MRPL51, MRPL52, MRPL54, MRPL55,
MRPL57, MRPL58, MRPS11, MRPS14, MRPS15, MRPS16, MRPS2, MRPS22, MRPS23, MRPS25, MRPS26, MRPS27, MRPS30, MRPS30-DT, MRPS31, MRPS31P5, MRPS33, MRPS34, MRPS35, MRPS5, MRTFB, MRTO4, MSH3, MSL1, MSL3,
MSRB1, MSRB3, MSX1, MSX2, MT-RNR1, MT-TF, MT1X, MTBP, MTCH1, MTCH2, MTCO3P12, MTCP1, MTDH, MTERF4, MTF2, MTFR2, MTG1, MTHFD1L, MTHFD2, MTHFR, MTHFSD, MTIF2, MTIF3, MTM1, MTMR1,
MTMR2, MTMR9, MTNAP1, MTND5P11, MTNR1A, MTOR, MTPAP, MTPN, MTR, MTREX, MTRF1, MTRR, MTTP, MTUS1, MTUS1-DT, MTX3, MUTYH, MVB12A, MVK, MXI1, MYBL1, MYCBP2, MYCL, MYCL-AS1, MYG1,
MYL11, MYL12-AS1, MYL12B, MYL6, MYL6B, MYL6B-AS1, MYNN, MYO18A, MYO3A, MYO5A, MYORG, MYPOP, MZF1, N4BP2L1, N4BP2L2, NAA15, NAA20, NAA35, NAA38, NAB1, NACAD, NACC2, NAE1, NAGA, NAGK,
NAGPA, NALT1, NAP1L3, NAPB, NAPEPLD, NARS1, NAT1, NAV1, NAXD, NBEAL1, NBPF1, NBPF19, NBPF25P, NBPF3, NBPF9, NBR1, NCAM1, NCAM1-AS2, NCAPD2, NCAPD3, NCAPG2, NCAPH2, NCBP1, NCBP2, NCBP2AS2,
NCBP3, NCDN, NCK2, NCLN, NCOA2, NCOA3, NDC1, NDE1, NDRG4, NDST1, NDUFA10, NDUFA11, NDUFA13, NDUFA2, NDUFA3, NDUFA5, NDUFA7, NDUFA9, NDUFAB1, NDUFAF1, NDUFAF2, NDUFAF3, NDUFAF5, NDUFB10, NDUFB11,
NDUFB2, NDUFB2-AS1, NDUFB3, NDUFB5, NDUFB7, NDUFB8, NDUFB9, NDUFC1, NDUFC2, NDUFC2-KCTD14, NDUFS2, NDUFS3, NDUFS4, NDUFS7, NDUFV1, NDUFV1-DT, NDUFV2, NDUFV3, NEAT1, NECAB3, NECAP1, NEDD8, NEDD8-MDP1, NEFL, NEGR1,
NEIL1, NEK1, NEK11, NEK2, NEK2-DT, NEK3, NEK7, NEK8, NEK9, NELFA, NELFB, NELFE, NENFP3, NEO1, NEPRO-AS1, NES, NET1, NEUID, NEURL1B, NEURL2, NEUROG2-AS1, NF1, NFATC2IP, NFE2L1, NFE2L1-DT,
NFE2L2, NFE2L3, NFIA, NFIC, NFKB1, NFKB2, NFKBIB, NFKBID, NFKBIL1, NFRKB, NFS1, NFXL1, NFYA, NGF, NGFR, NHERF2, NHP2, NHS, NIBAN3, NICN1, NID1, NIF3L1, NIFK-AS1, NIN, NIP7,
NIT1, NKAIN4, NKAP, NKAPD1, NKAPP1, NKIRAS1, NLGN1, NLN, NLRC5, NMD3, NME1, NME1-NME2, NME3, NMNAT1, NMRAL1, NMT1, NOA1, NOB1, NOC2L, NOC3L, NOC4L, NOCT, NOL10, NOL11, NOL12,
NOL4L, NOL7, NOL8, NOL9, NOLC1, NONO, NOP14, NOP16, NOP53, NOP56, NOP58, NOPCHAP1, NORAD, NOS3, NOSIP, NOTCH1, NOXA1, NOXO1, NPC2, NPIPB2, NPL, NPR3, NPRL2, NPRL3, NPTN,
NPTX1, NPTX2, NQO2, NQO2-AS1, NR1D1, NR1H2, NR1H3, NR2C1, NR2C2, NR2F1, NR2F2, NR2F6, NR3C1, NR4A2, NR4A3, NR6A1, NRAV, NRDC, NRDE2, NRF1, NRG2, NRN1, NRSN2, NSA2, NSD3,
NSDHL, NSFL1C, NSL1, NSMCE2, NSUN4, NSUN6, NTAN1, NTHL1, NTN4, NTPCR, NUBP1, NUBPL, NUCB1, NUCB1-AS1, NUCKS1, NUDC, NUDCD1, NUDCD2, NUDCD3, NUDT13, NUDT16, NUDT16-DT, NUDT17, NUDT18, NUDT19,
NUDT3, NUDT9, NUF2, NUMA1, NUP107, NUP133, NUP153, NUP155, NUP160, NUP205, NUP214, NUP35, NUP37, NUP42, NUP43, NUP50, NUP50-DT, NUP54, NUP58, NUP62, NUP85, NUP88, NUP93, NUP93-DT, NUP98,
NUS1, NUTF2, NUTM2A-AS1, NUTM2B-AS1, NXPH1, NXT1, OARD1, OAZ1, OAZ2, ODAD2, ODAD3, ODAD4, ODR4, OGA, OGFOD2, OGT, OLFML2B, OLIG2, OMA1, OPHN1, OPTN, ORAI3, ORC3, ORC4, ORC6,
ORMDL2, ORMDL3, OS9, OSBPL11, OSBPL1A, OSBPL9, OSCAR, OSGIN2, OSMR, OSTM1, OTUB1, OTUD4, OTUD5, OVCA2, OXLD1, OXNAD1, OXSR1, P2RX2, P2RX6, P3H3, PA2G4, PABIR2, PABIR3, PABPC1, PABPC1L,
PABPN1, PACC1, PACRG, PACSIN1, PACSIN2, PAF1, PAFAH2, PAGR1, PAIP2, PAK1, PAK1IP1, PAK2, PAK4, PAN2, PAN3, PANK2, PANK3, PANK4, PANX1, PAPOLA, PAPOLG, PAPSS2, PARD3B, PARK7, PARL,
PARP1, PARP11, PARP16, PARP2, PARP6, PARPBP, PASK, PATZ1, PAWR, PAX2, PAXBP1, PAXBP1-AS1, PAXIP1, PBK, PBLD, PBX1, PCAT19, PCBP2, PCBP4, PCDH9, PCED1A, PCGF2, PCGF6, PCID2, PCIF1,
PCK2, PCLAF, PCLO, PCM1, PCMT1, PCMTD2, PCNA, PCNP, PCNX2, PCNX4, PCNX4-DT, PCOLCE, PCSK1, PCSK2, PCSK4, PCSK5, PCSK6, PDAP1, PDCD10, PDCD11, PDCD4, PDCD6, PDCD6IP, PDE11A, PDE3B,
PDE4A, PDE4DIP, PDE4DIPP6, PDE6D, PDE7A, PDE8A, PDF, PDHB, PDHX, PDIA5, PDLIM7, PDS5A, PDS5B, PDXDC1, PDXK, PDZD8, PEAK1, PEF1, PELI1, PELP1, PELP1-DT, PEMT, PER1, PES1, PEX1,
PEX10, PEX12, PEX13, PEX14, PEX26, PEX3, PEX5, PFDN2, PFDN4, PFDN5, PFDN6, PFKM, PGAM5, PGAP1, PGAP2, PGBD4, PGD, PGLS, PGLS-DT, PGM2L1, PGM3, PGRMC2, PGS1, PHACTR4, PHAX,
PHB1, PHB2, PHC1, PHETA1, PHF11, PHF12, PHF13, PHF20, PHF23, PHF3, PHF5A, PHF8, PHIP, PHKA2, PHKG2, PHLPP1, PHOSPHO2, PHPT1, PHRF1, PHYHD1, PI4KA, PIAS4, PIBF1, PICART1, PICK1,
PIDD1, PIERCE1, PIERCE2, PIGG, PIGL, PIGO, PIGP, PIGT, PIGU, PIGV, PIH1D1, PIH1D2, PIK3C3, PIK3CD, PIK3CD-AS2, PIK3IP1, PIK3R2, PIK3R3, PIM1, PIMREG, PINX1, PIP4K2B, PIPOX, PITPNA-AS1, PIWIL4,
PJA2, PJVK, PKIB, PKM, PKMYT1, PKN1, PKNOX2-DT, PLA2G6, PLAA, PLAGL2, PLCB4, PLCG1-AS1, PLCXD1, PLD1, PLD3, PLEC, PLEKHA1, PLEKHA4, PLEKHA5, PLEKHA8, PLEKHG2, PLEKHG4, PLEKHG5, PLEKHM1P1, PLEKHM3,
PLK1, PLK3, PLK4, PLOD3, PLPBP, PLPP3, PLPP7, PLPPR1, PLXDC1, PLXNA2, PLXNB3, PMAIP1, PMEL, PML, PMPCA, PMPCB, PMS2, PMS2CL, PMS2P3, PMS2P4, PMVK, PNISR, PNKD, PNO1, PNP,
PNPLA6, PNPLA8, PNRC1, PNRC2, POC1A, POC5, POFUT1, POFUT3, POGK, POGLUT2, POLA1, POLD2, POLDIP2, POLDIP3, POLE3, POLE4, POLG, POLG-DT, POLG2, POLH, POLK, POLN, POLQ, POLR1A, POLR1B,
POLR1F, POLR1G, POLR1H, POLR1HASP, POLR2B, POLR2C, POLR2D, POLR2E, POLR2H, POLR2I, POLR2J3-UPK3BL2, POLR2L, POLR3B, POLR3C, POLR3D, POLR3E, POLR3K, POLRMT, POM121, POM121C, POMGNT2, POMK, POMT2, POP1, POP4,
POP5, POP7, PPA2, PPAN, PPAN-P2RY11, PPCDC, PPHLN1, PPIA, PPIB, PPIL2, PPIL3, PPIL6, PPIP5K2, PPM1B, PPM1D, PPM1L, PPME1, PPP1R12A, PPP1R12B, PPP1R12C, PPP1R13L, PPP1R14A, PPP1R14B, PPP1R16A, PPP1R18
